Organism: Homo sapiens
Source: ChEA3 tissue library, ovary
Content: genes co-expressed with the factor in samples of this tissue

Co-expressed genes (300):
SPDYE7P, OR52A5, BTG4, IL9, OR2M4, TRIM53CP, IL36B, RP11-119D9.4, DNASE2B, OR51G1, CFAP141, OR4M1, OR56B1, OR10Z1, OR8B12, ZNF705CP, KIR3DL2, SEMG2, IFNA10, GPX5, OR52E2, TRIM43B, CCDC196, TMPRSS11F, CABS1,
OR5H15, OR2L2, BMS1P3, OR2AK2, TCP11X1, RHAG, TRIM51EP, OR4H12P, GABRR3, PRAMEF33, OR56A5, OR4K8P, CTD-2132H18.5, SLC15A5, OR2L5, OR10J1, SPANXN4, UOX, DEFB119, IFNA4, CIMIP6, DDX4, SPDYE22P, KRTAP21-1, OR10J3,
HNRNPCL3, OR4K11P, IL22, NF1P2, POTEB, RSPO2, RP11-56P9.11, TRIM49C, AC079395.1, OR52B1P, CR1L, AC004980.8, LALBA, TARDBPP2, CTAGE1, OR6C3, ENTHD1, OR10H4, OR2M2, GPR139, OR52I2, RP11-1396O13.14, DEFB108B, CYLC1, CTD-3187F8.12,
OR4X2, OR4K15, DEFB104B, TSBP1, SPINT4, UGT2B28, OR1L4, DEFB104A, RFX6, OR56B2, DEFB107B, SPANXN3, CH17-262O2.2, AC125634.1, PPIAL4E, ADAD1, OR6C75, TCP11X3P, OR1L1, GSTA7P, BPIFC, WDR64, LRRC72, OR2L13, UGT2B25P,
ERVV-1, DGAT2L6, OR10A4, ACCSL, TRIM77BP, RP11-632K20.2, GOLGA8DP, UBTFL5, DEFB115, ZNF840P, TRIM51G, SLC22A24, OR2T27, SLCO6A1, DEFB116, OR4F4, OR4C13, SAXO1, PTPN20CP, OR2T6, DEFB109B, CCDC63, CXorf51B, SLC25A31, OR6Y1,
OR10A5, PRAMEF10, TRIM64C, NPIPB9, OR2M3, OR5BS1, AC104389.32, OR4B1, AC006548.19, OR4K2, SMG1P6, PGLYRP3, SPATA31A3, DEFB128, RP11-294C11.11, PRAMEF25, OR4C5, BPI, ZC2HC1B, ADAM7, RP11-439M15.1, DEFB109A, OR6N2, GPRC6A, CCDC175,
RP13-157F18.2, OR4F21, OR4A47, SPAG11A, OR5H7P, OR51M1, SEMG1, KIR3DL1, OR4N3P, FAM106C, ZNF705EP, MUSK, GOLGA6D, RP11-652G5.2, ZP2, OR2T1, CPO, SPO11, PDE6C, OR1D2, OR2T7, ASIC5, AWAT1, TPTE2P3, INTS4P2,
OR2T2, SLC26A5, TRIM51CP, OR52J3, OR2W1, RIT2, SLC6A5, MYO1H, PRAMEF6, PLCZ1, OR6K2, TOPAZ1, SDR16C6P, SPATA16, BMS1P15, WFDC9, OR6C4, RP11-163O19.10, ST13P12, PRAMEF4, MUC12, HNRNPCL2, SSU72L3, KIR3DP1, DEFB108A,
OR2T4, CH17-13I23.1, PPIAL4F, PSG11, CHIA, TCP11X2, ZNF72BP, RP11-163O19.16, CDH12P2, HNRNPA3P4, TPTE2, LACRT, DEFB121, SMR3A, SLC9B1P4, SATL1, SPZ1, SULT1C3, UGT2B24P, CTD-2299I21.1, RP11-216M21.8, FRG2EP, DAZL, RP11-513D4.1, BPIFB6,
UBTFL7, GUCY2F, LRRC53, MTCO3P23, FRMPD2B, CH17-264B6.4, ZNF733P, SPATA31A1, OR2H1, FABP9, OR2J2, FBXO47, TPTE2P1, KRT1, NXPH1, OR1D5, OR52D1, OR12D1, NF1P10, TRGJ1, TRGJ2, PRAMEF22, NF1P7, OR6M1, FRMD7,
OR4Q3, OR14I1, OR4X1, OR4C7P, OR2T34, PPP1R3A, OR5B2, OR8A1, OR2M1P, OR56B4, CASP1P2, ELSPBP1, RP1-321E8.5, SPMIP7, NOX3, OR8K1, OR51H1, OR56A3, SLFN14, MORC1, KCNK18, OR4G2P, ANKRD31, OR51K1P, RP11-754I20.3,
DEFT1P2, OR10J4, NF1P1, RP11-114H24.2, PRAMEF31P, PZP2P, TRIM51JP, OR6K6, GOLGA8F, SLC9B1P3, SPATA22, BMS1P10, CTBP2P1, LIPM, SMG1P1, TAS2R8, NHLH2, OR4K1, RP11-294C11.1, C2orf78, ANKRD30BP1, SPAM1, ZNF734P, OR10K1, ZNF285CP

Transcription factor: ZNF705B (zinc finger protein 705B)
